monosaccharide metabolic process
Danio rerio, Gene Ontology annotations

The chemical reactions and pathways involving monosaccharides, the simplest carbohydrates. They are polyhydric alcohols containing either an aldehyde or a keto group and between three to ten or more carbon atoms. They form the constitutional repeating units of oligo- and polysaccharides.

Identifier: GO:0005996
Synonyms: monosaccharide metabolism
Parent terms: is a carbohydrate metabolic process; is a small molecule metabolic process
Child terms with annotated genes: hexose metabolic process (38); pentose metabolic process (4); L-ascorbic acid metabolic process (1); monosaccharide biosynthetic process (14); monosaccharide catabolic process (6)
Aspect: biological process
Evidence codes: IEA electronic annotation

Genes annotated directly (1):
- fuom (fucose mutarotase): involved in, IEA

Further genes annotated to more specific terms (42):
man2a2, tpi1a, g6pc3, oma1, gck, uxs1, g6pc1b, man2b1, h6pd, man2c1, gale, galk2, gpib, pfklb, otog, gpia, pcxa, foxo1a, g6pd, gapdh, pcxb, adpgk2, man2a1, g6pc1a.2, glb1l,
g6pc1a.1, gapdhs, fggy, sord, tpi1b, man2b2, si:dkey-224e22.2, hkdc1, pmm1, pgam1b, rgn, otogl, insb, khk, gdpgp1, galt, insra
